Organism: Homo sapiens
Source: Harmonizome dataset InterPro Predicted Protein Domain Annotations
Set type: protein domain
Association: protein-protein domain associations by sequence similarity to domain signatures
Measurement: association by computational motif search

Genes (18):
EEF1A1, EEF1A2, EEF2, EEFSEC, EFL1, EFTUD2, EIF2S3, EIF5B, GFM1, GFM2, GSPT1, GSPT2, GTPBP1, GTPBP2, GUF1, HBS1L, MTIF2, TUFM

Gene list: Elongation factor, GTP-binding domain
Link: https://www.ebi.ac.uk/interpro/entry/IPR000795
